N-(long-chain-acyl)ethanolamine deacylase activity
Homo sapiens, Gene Ontology annotations

Catalysis of the reaction: H2O + N-(long-chain-acyl)ethanolamine = ethanolamine + a fatty acid.

Identifier: GO:0047412
Synonyms: acylethanolamine amidase activity; N-(long-chain-acyl)ethanolamine amidohydrolase activity; N-acylethanolamine amidohydrolase activity
Parent terms: is a hydrolase activity, acting on carbon-nitrogen (but not peptide) bonds, in linear amides
Aspect: molecular function
Evidence codes: EXP inferred from experiment; IDA direct assay; IEA electronic annotation

Genes annotated directly (3):
- FAAH (fatty acid amide hydrolase): enables, IEA
- FAAH2 (fatty acid amide hydrolase 2): enables, IEA
- NAAA (N-acylethanolamine acid amidase): enables, IDA PMID:15655246; EXP PMID:17980170; EXP PMID:18793752; EXP PMID:22040171; 3 more
